BRCA1-A complex
Xenopus laevis, Gene Ontology annotations

A protein complex that contains the BRCA1-BARD1 heterodimer, RAP80/UIMC1, BRCC3/BRCC36, BRE/BRCC45, FAM175A/CCDC98/Abraxas and MERIT40/NBA1, and specifically recognizes and binds K63-linked polyubiquitin chains present on histone H2A and H2AX at DNA damage sites.

Identifier: GO:0070531
Parent terms: is a nuclear protein-containing complex
Aspect: cellular component
Evidence codes: IEA electronic annotation; ISS sequence or structural similarity

Genes annotated directly (4):
- abraxas1.S (abraxas 1, BRCA1 A complex subunit S homeolog): part of, ISS
- babam1.L (BRISC and BRCA1 A complex member 1 L homeolog): part of, IEA; ISS
- babam2.L (BRISC and BRCA1 A complex member 2 L homeolog): part of, IEA; ISS
- brcc3.L (BRCA1/BRCA2-containing complex subunit 3 L homeolog): part of, IEA; ISS
